Organism: Mus musculus
Source: Gene Ontology annotations
Aspect: cellular component
Evidence codes: IDA direct assay

Genes annotated directly (2):
- Mlh3 (mutL homolog 3): located in, IDA PMID:12091911; IDA (part of spermatocyte) PMID:17696610
- Mlh1 (mutL homolog 1): located in, IDA (part of primary spermatocyte) PMID:17291760; IDA (part of spermatocyte) PMID:17696610; IDA (part of spermatocyte) PMID:21743440; IDA (part of spermatocyte; existence starts and ends during pachytene) PMID:28031483; 2 more

GO term: chiasma
A connection formed between chromatids, visible during meiosis, thought to be the point of the interchange involved in crossing-over.
Identifier: GO:0005712
Parent terms: is a cellular anatomical structure; part of condensed nuclear chromosome
